synaptic transmission, glutamatergic
Homo sapiens, Harmonizome dataset GO Biological Process Annotations 2023

The process of communication from a neuron to another neuron across a synapse using the neurotransmitter glutamate. (Gene Ontology, GO_0035249)

Link: http://amigo.geneontology.org/amigo/term/GO_0035249
Set type: biological process
Association: gene-biological process associations from curated gene annotations
Measurement: association by literature curation

Genes (28):
- GRIK3 (glutamate ionotropic receptor kainate type subunit 3)
- GRID1 (glutamate ionotropic receptor delta type subunit 1)
- NAPA (NSF attachment protein alpha)
- SLC17A7 (solute carrier family 17 member 7)
- GRIN2C (glutamate ionotropic receptor NMDA type subunit 2C)
- SEPTIN9 (septin 9)
- GRIK2 (glutamate ionotropic receptor kainate type subunit 2)
- GRIN2D (glutamate ionotropic receptor NMDA type subunit 2D)
- GRIN3A (glutamate ionotropic receptor NMDA type subunit 3A)
- GRID2 (glutamate ionotropic receptor delta type subunit 2)
- UNC13C (unc-13 homolog C)
- GRIA3 (glutamate ionotropic receptor AMPA type subunit 3)
- SLC17A8 (solute carrier family 17 member 8)
- GRIA4 (glutamate ionotropic receptor AMPA type subunit 4)
- GRIN3B (glutamate ionotropic receptor NMDA type subunit 3B)
- SLC1A4 (solute carrier family 1 member 4)
- GRIK5 (glutamate ionotropic receptor kainate type subunit 5)
- GRIA1 (glutamate ionotropic receptor AMPA type subunit 1)
- UNC13B (unc-13 homolog B)
- UNC13A (unc-13 homolog A)
- GRIN2B (glutamate ionotropic receptor NMDA type subunit 2B)
- CDHR3 (cadherin related family member 3)
- CDH8 (cadherin 8)
- GRIN2A (glutamate ionotropic receptor NMDA type subunit 2A)
- GRIA2 (glutamate ionotropic receptor AMPA type subunit 2)
- GRIK1 (glutamate ionotropic receptor kainate type subunit 1)
- SLC17A6 (solute carrier family 17 member 6)
- GRIK4 (glutamate ionotropic receptor kainate type subunit 4)
